Organism: Homo sapiens
Source: Harmonizome dataset HMDB Metabolites of Enzymes
Set type: metabolite
Association: protein-metabolite associations by manual literature curation
Measurement: association by literature curation

Genes (34):
- APOA1 (apolipoprotein A1)
- APOA4 (apolipoprotein A4)
- APOA5 (apolipoprotein A5)
- APOB (apolipoprotein B)
- APOC3 (apolipoprotein C3)
- APOE (apolipoprotein E)
- CD36 (CD36 molecule (CD36 blood group))
- CEL (carboxyl ester lipase)
- CES1 (carboxylesterase 1)
- CETP (cholesteryl ester transfer protein)
- CPT1A (carnitine palmitoyltransferase 1A)
- CPT1B (carnitine palmitoyltransferase 1B)
- CPT2 (carnitine palmitoyltransferase 2)
- DGAT1 (diacylglycerol O-acyltransferase 1)
- DGAT2 (diacylglycerol O-acyltransferase 2)
- LIPA (lipase A, lysosomal acid type)
- LIPC (lipase C, hepatic type)
- LIPE (lipase E, hormone sensitive type)
- LIPF (lipase F, gastric type)
- LIPG (lipase G, endothelial type)
- LPL (lipoprotein lipase)
- MGLL (monoglyceride lipase)
- MOGAT1 (monoacylglycerol O-acyltransferase 1)
- MOGAT2 (monoacylglycerol O-acyltransferase 2)
- MOGAT3 (monoacylglycerol O-acyltransferase 3)
- MTTP (microsomal triglyceride transfer protein)
- P4HB (prolyl 4-hydroxylase subunit beta)
- PLB1 (phospholipase B1)
- PNLIP (pancreatic lipase)
- PNLIPRP1 (pancreatic lipase related protein 1)
- PNLIPRP2 (pancreatic lipase related protein 2 (gene/pseudogene))
- PNPLA3 (patatin like domain 3, 1-acylglycerol-3-phosphate O-acyltransferase)
- PNPLA4 (patatin like domain 4, phospholipase and triacylglycerol lipase)
- SLC27A1 (solute carrier family 27 member 1)

Gene set: TG(20:1(11Z)/22:1(13Z)/22:2(13Z,16Z))
Link: http://www.hmdb.ca/metabolites/HMDB50556
